Leptospira interrogans: curated Gene Ontology annotations
Source: UniProt-GOA
Evidence codes: IDA direct assay

negative regulation of complement activation (biological process, GO:0045916)
- ligB (BIG2 domain-containing protein): involved in, IDA PMID:22911815
